HSFY2 (heat shock transcription factor Y-linked 2)
Homo sapiens, ChEA3 tissue library, upper GI

Content: genes co-expressed with the factor in samples of this tissue

Co-expressed genes (300):
CTD-2285G11.1, GPR79P, RP11-69H7.2, RP11-369J21.13, RP11-84A14.6, RP11-141C7.5, RP11-403I13.9, CLDN34, AP005242.1, SAA4, TRGV2, AQP2, OR5BK1P, AL450992.6, DPPA2P4, CYP4A26P, RP11-1036E20.7, PPP1R2P1, ACOT6, CH17-478G19.2, CTD-2547E10.6, AC096579.13, WHR1B, SIGLEC22P, TRBV27,
ANTXRLP1, AC114737.3, RP11-58C22.1, RP11-392E22.5, MT1DP, TUBA3E, AC010642.2, IGKJ2, RP11-885B4.2, C5orf67, RP11-303G3.6, TSSK1B, CYP4F25P, PDZK1P1, RP11-274B21.13, ANKRD20A17P, RP11-23J9.6, IFITM4P, RP11-73B2.6, RP11-1221G12.2, AC007272.3, RP11-690I21.3, AC131097.4, RP11-55J15.2, OR7E28P,
DEFB109B, SAA2-SAA4, LDC1P, RP11-96A1.4, PCBP2P1, BMS1P7, HHATL, SNX18P26, IGKJ1, XXBAC-BPG181B23.6, RP11-495P10.10, AC018804.6, NBPF5P, PGBD4P3, TMSB4XP6, RP11-645C24.4, AC003958.1, KRT41P, PRSS51, RP11-100G15.12, NUP210P3, XXBAC-BPG32J3.20, TSSK2, RP11-262H14.11, RBMY2BP,
KRTAP5-2, DDIT4L, RBMY2CP, RBMY2DP, RPL23AP1, RP11-193F5.4, RP11-404P21.9, OOSP1, RP3-511B24.5, AGAP13P, AC027682.1, AC010547.9, RP11-157L3.6, RP11-403P17.5, RNF2P1, NBPF7P, MYBPC1, BMS1P3, HCG22, BP-2171C21.2, RP11-236F9.2, HPD, OR6E1P, RP11-15B24.3, ANTXRL,
AC004381.8, OR8T1P, SFTA3, IGHGP, UBE2L4, REG3G, RP11-702H23.2, OR52V1P, RNY4P13, IMPA1P1, TUBA3D, MED28P7, RP11-231I13.2, RP11-132M7.2, GRIFIN, SPDYE18, AP002884.2, ADAM21, FAM25BP, TTN, SPTLC1P1, IGKJ4, OR5BT1P, MRPS6P2, RP11-403I13.4,
RP5-1173I20.1, GCSHP3, CTD-2313N18.7, TRGV1, UBE2L2, TRIM17, DUXAP8, OR1H1P, RP11-119F19.4, PARP4P3, AC007389.1, BMS1P21, FRG2KP, RP11-23J9.7, PKD1L3, CDRT15, TPBGL, PFN1P10, KRT18P60, FAM91A3P, RP3-465N24.5, RP11-192N10.2, NLRP3P1, CATSPERZ, FAM90A12,
IGHE, ANKRD18CP, RPL29P23, NUS1P2, DRC11L, RP11-848G14.2, RP11-343C2.9, RAB40AL, RP11-50E11.2, RP11-402G3.3, TRGV3, AC144568.4, HNRNPA1P7, SIGLEC6, ST3GAL1P1, TRGV4, CPO, C3orf85, CTC-250P20.2, KRT18P7, OR6F1, MYOT, RP11-119D9.4, CSPG4P13, AF001550.9,
CAPN3, CALML3, AC055876.1, RP11-402G3.5, KRT37, RP11-65N13.6, ORM1, UMOD, OR5BA1P, CYP2G1P, FAM238A, RP13-228J13.10, RP13-210D15.9, AC093724.2, RP11-403F21.4, TRGV5, ZNF705EP, ENPP7P4, AC073464.7, CEACAM20, SLC25A24P1, UOX, RP11-506K19.1, MAGEB17, SPATA20P1,
MT1CP, RP11-81A22.5, RP11-508N22.9, TP53TG3D, VWFP1, KCNK4, UBE2Q2P11, CTD-2575K13.6, RBMY2AP, RBBP4P2, RP11-12A20.11, AKR1C8, CACNA1S, IGKV1D-33, CDRT15P1, RP1-172N19.1, XX-FW81066F1.2, SERTM2, RP11-346M5.1, SYT14P1, NRN1L, AC012501.3, RP11-723O4.3, EIF4BP2, GAPDHS,
ZP3RP, KRT8P47, MYH7, ZBTB32, IGKV3OR2-268, FGL1, RP11-613H2.1, RNASE2, IFNWP19, SLC6A21P, LILRA3, HMGN2P27, DPYS, MRPL35P3, FDPSP7, RP11-119J18.1, AC092835.2, RPL23AP51, LDHAL6B, AL365273.1, MAL2, CLCA3P, YTHDF3, GOLGA8M, PRAC2,
FAM187B2P, RP11-440I14.4, RP5-1065J22.4, RP11-454P7.3, CRP, RP11-474N8.9, LRRC37A15P, C3orf80, HCG27, IGKJ3, CSPG4P5, RP11-551L14.8, PRR13P1, RNF126P1, CTD-2007N20.1, ENPP7P3, BLID, ULK4P2, RP13-210D15.4, VENTXP6, RP1-172H20.4, AC098826.5, PPP1R2, RP11-343C2.7, KRT8P46,
HMGN2P20, HSD3BP5, FAM25G, NIPA2P1, GS1-259H13.13, RP11-618P13.1, RP11-106M3.2, RP11-123K3.4, RP11-605P22.1, RPSAP65, OR10AB1P, FAM25A, FAM25C, OR52H2P, IL9RP3, OR2C3, BPIFB9P, GKN3P, CICP4, PPP1R2P2, ACSM5, RP11-322E11.6, HMGN2P35, LMO7DN, AC068279.3
